Compound: Kinome_708
Species: Homo sapiens
Database: DSigDB
Evidence: kinase inhibitor profiling, Roche panel

Targets (14):
- AURKB (aurora kinase B): Ki 6.30957 nM
- EGFR (epidermal growth factor receptor): Ki 6.30957 nM
- ERBB2 (erb-b2 receptor tyrosine kinase 2): Ki 10.0 nM
- ERBB4 (erb-b2 receptor tyrosine kinase 4): Ki 2.51189 nM
- FLT1 (fms related receptor tyrosine kinase 1): Ki 3.16228 nM
- FLT3 (fms related receptor tyrosine kinase 3): Ki 5.01187 nM
- IGF1R (insulin like growth factor 1 receptor): Ki 12.5893 nM
- INSR (insulin receptor): Ki 2.51189 nM
- LCK (LCK proto-oncogene, Src family tyrosine kinase): Ki 1.99526 nM
- LYN (LYN proto-oncogene, Src family tyrosine kinase): Ki 1.99526 nM
- MAP4K5 (mitogen-activated protein kinase kinase kinase kinase 5): Ki 3.98107 nM
- PTK6 (protein tyrosine kinase 6): Ki 12.5893 nM
- RET (ret proto-oncogene): Ki 6.30957 nM
- SRC (SRC proto-oncogene, non-receptor tyrosine kinase): Ki 7.94328 nM
